GO term: response to cGMP
Species: Homo sapiens
Database: Gene Ontology annotations
Description: Any process that results in a change in state or activity of a cell or an organism (in terms of movement, secretion, enzyme production, gene expression, etc.) as a result of a cGMP (cyclic GMP, guanosine 3',5'-cyclophosphate) stimulus.
Identifier: GO:0070305
Synonyms: response to 3',5' cGMP; response to 3',5'-cGMP; response to cyclic GMP; response to guanosine 3',5'-cyclophosphate
Parent terms: is a response to purine-containing compound; is a response to organophosphorus; is a response to oxygen-containing compound
Child terms with annotated genes: cellular response to cGMP (7)
Aspect: biological process
Evidence codes: IEA electronic annotation; IMP mutant phenotype

Genes annotated directly (2):
- TLR7 (toll like receptor 7): involved in, IMP PMID:35477763
- REN (renin): involved in, IEA

Further genes annotated to more specific terms (7):
- HCN2 (hyperpolarization activated cyclic nucleotide gated potassium and sodium channel 2)
- HCN4 (hyperpolarization activated cyclic nucleotide gated potassium channel 4)
- NPR2 (natriuretic peptide receptor 2)
- PDE2A (phosphodiesterase 2A)
- PDE3A (phosphodiesterase 3A)
- RAPGEF2 (Rap guanine nucleotide exchange factor 2)
- SLC6A4 (solute carrier family 6 member 4)
